Organism: Homo sapiens
Source: Probes & Drugs

Targets (4):
- MEN1 (menin 1): biochemical pActivity 5.3
- KMT2A (lysine methyltransferase 2A): biochemical pActivity 5.3
- HPGD (15-hydroxyprostaglandin dehydrogenase): biochemical pActivity 4.6
- LMNA (lamin A/C): biochemical pActivity 5.0

Compound: PD226096
